Hadronyche infensa: curated Gene Ontology annotations
Source: UniProt-GOA
Evidence codes: EXP inferred from experiment; ISS sequence or structural similarity

extracellular region (cellular component, GO:0005576)
- P0DXA1 (U11-hexatoxin-Hi1a): located in, EXP PMID:32398368
- A0A1L1QJU3 (Pi-hexatoxin-Hi1a): located in, ISS
- P0DP48 (Pi-hexatoxin-Hi1d): located in, ISS
- A0A1D0BR67 (U9-hexatoxin-Hi1): located in, EXP PMID:32398368
- Q5D233 (U1-hexatoxin-Hi1a): located in, EXP PMID:15979762
- P0DP46 (Pi-hexatoxin-Hi1b): located in, ISS
- A0A1D0BPK9 (Delta-hexatoxin-Hi1a): located in, EXP PMID:32398368
- P0DP47 (Pi-hexatoxin-Hi1c): located in, EXP PMID:32398368
- P0C2L5 (Omega-hexatoxin-Hi1a): located in, EXP PMID:32398368
- P0C2L6 (Omega-hexatoxin-Hi1b): located in, EXP PMID:32398368
- P60272 (U2-hexatoxin-Hi1a): located in, EXP PMID:32398368; located in, EXP PMID:11876637
- Q9BJV9 (Omega-hexatoxin-Hi2a): located in, EXP PMID:11522785; located in, EXP PMID:32398368
- A0A1D0BZF5 (U3-hexatoxin-Hi1a): located in, EXP PMID:32398368
- A0A1D0C027 (U4-hexatoxin-Hi1a): located in, EXP PMID:32398368
- A0A1D0BN92 (U5-hexatoxin-Hi1a): located in, EXP PMID:32398368
- A0A1D0BR98 (U19-hexatoxin-Hi1a): located in, EXP PMID:32398368
- A0A452CSQ9 (U21-hexatoxin-Hi1a): located in, EXP PMID:32398368
- A0A1D0BRB0 (U18-hexatoxin-Hi1a): located in, EXP PMID:32398368
- A0A1D0BZZ2 (U15-hexatoxin-Hi1a): located in, EXP PMID:32398368
